Gene set: gcm1
Organism: Homo sapiens
Source: Harmonizome dataset GeneRIF Biological Term Annotations
Set type: biological term
Association: gene-biological term associations from literature-supported statements describing functions of genes
Measurement: association by literature curation
glial cells missing homolog 1 (Drosophila). This gene encodes a DNA-binding protein with a gcm-motif (glial cell missing motif). The encoded protein is a homolog of the Drosophila glial cells missing gene (gcm). This protein binds to the GCM-motif (A/G)CCCGCAT, a novel sequence among known targets of DNA-binding proteins. The N-terminal DNA-binding domain confers the unique DNA-binding activity of this protein. [provided by RefSeq, Jul 2008] (NCBI Entrez Gene Database, 8521)

Genes (17):
MIR106A, FBXW2, PGF, CASP14, FZD5, MYC, NFE2, RACK1, TIMP4, CYP19A1, GCM1, MIR17HG, PRKACA, ERVW-1, MIR363, HTRA4, CD9
